# cis-stilbene-oxide hydrolase activity

Organism: Canis lupus familiaris
Source: Gene Ontology annotations
Aspect: molecular function
Evidence codes: IEA electronic annotation

Catalysis of the reaction: cis-stilbene oxide + H2O = (+)-(1R,2R)-1,2-diphenylethane-1,2-diol.

Genes annotated directly (1):
- EPHX1 (epoxide hydrolase 1): enables, IEA

Identifier: GO:0033961
Parent terms: is a epoxide hydrolase activity
